Drosophila affinis: curated Gene Ontology annotations
Source: UniProt-GOA
Evidence codes: ISS sequence or structural similarity

mitochondrial inner membrane (cellular component, GO:0005743)
- mt:CoII (Cytochrome c oxidase subunit 2): located in, ISS

cytochrome-c oxidase activity (molecular function, GO:0004129)
- mt:CoII: enables, ISS
